Organism: Homo sapiens
Source: Enrichr library ARCHS4 TFs Coexp
Set type: genes whose expression correlates most with the named gene across public RNA-seq samples
Resource: http://amp.pharm.mssm.edu/archs4

Genes (299):
ABHD12B, ABHD17AP4, ABHD17AP5, ABHD17AP6, ABRAXAS1, AC004076.9, AC005229.7, AC013470.8, AC018804.6, AC090945.1, AC131097.4, ADAT1, ADCY10, AGGF1P1, AGGF1P2, AK4, AKAP5, AKTIP, ALG1L6P, AMHR2, ANGPTL5, ANHX, ANKRD18DP, ANKRD20A17P, ANKRD20A5P,
ANTXRL, APEH, APOA2, ASIC2, ATE1, ATE1OSP, ATIC, BBS10, BBS7, BCAT1, BDP1, BEND4, BMPR1A, BTBD17, BTNL2, C16orf86, C21orf91, C5orf67, CATSPERQ, CCDC144NL, CCNG1, CDX4, CENPVL1, CEP83, CGGBP1,
CHADL, CHEK2P2, CICP3, CIMIP2C, CLCNKA, CLEC18A, CLEC18B, CLHC1, CLK3P2, CNNM4, CORO2A, CPN2, CTAGE15, CTAGE8, CTC-325H20.7, CTD-2021A8.3, CTD-2311M21.2, CTSO, CTU1, DCST1, DDC, DDI2, DDX55P1, DENR, DET1,
DIMT1, DLK1, DNAAF2, ECEL1P2, EEF1E1P1, EEF1GP7, EFCAB7, EFHC2, EGFEM1P, ELMO2P1, EPHX3, ERI1, ETNK2, FAM222B, FAM47C, FAM86MP, FAR2, FASTKD1, FDXACB1, FSAF1, GCSAML, GDPD4, GFM2, GGT4P, GLDCP1,
GNRH2, GNRHR, GOLGA6L9, GOLGA8IP, GPR20, GRID2IP, GS1-124K5.9, GSTCD, HDGFP1, HHLA1, HK2P1, HMG20A, HMGB3P6, HNRNPA1P58, HPDL, IMPA1, INHA, IQGAP2, ISYNA1, KCNK17, KDM6A, KLHDC7A, KPNA3, KRTCAP3, L1TD1,
LIMS2, LRPPRC, LYARP1, MAD2L2, MAGEL2, MAJIN, MAP2K5, MGAT2, MIEF1, MS4A18, MSH2, MTFR1, MTHFD2L, MTND4P9, N4BP2L1, NALF2, NANOGP4, NAXD, NDUFAF4P3, NDUFB4P11, NHLRC1, NIPSNAP1, NLGN4X, NOS1AP, NPSR1,
NR6A1, NUDT21, NUS1P1, OMD, OR6E1P, PABPC4, PALM3, PANX3, PAWR, PDCD2L, PDK3, PGAM1P2, PGBD4P1, PIGHP1, PIK3C2A, PLEKHA1, PPAT, PPIH, PRG2, PRKACB, PRKCI, PRSS53, PTPN2P1, RASSF9, RGN,
RNF2P1, ROCK1, RP1-130H16.18, RP1-4G17.5, RP11-100G15.7, RP11-1212A22.7, RP11-141C7.2, RP11-141O19.1, RP11-146E13.5, RP11-153M3.1, RP11-21G15.1, RP11-231E6.3, RP11-23E10.4, RP11-269G24.7, RP11-329J18.4, RP11-386M24.4, RP11-392E22.5, RP11-392E22.9, RP11-412B14.2, RP11-427P5.3, RP11-429A20.2, RP11-445N18.3, RP11-454P7.1, RP11-471L13.3, RP11-496I2.5,
RP11-507K12.1, RP11-508N22.9, RP11-548K12.6, RP11-583F2.1, RP11-587D21.1, RP11-598D12.4, RP11-64B16.2, RP11-775J23.2, RP11-819M15.1, RP11-81A22.5, RP11-835E18.4, RP11-849F2.7, RP11-872D17.8, RP11-91P24.3, RP11-974F13.1, RP3-509L4.3, RP4-657E11.10, RP4-742C19.12, RP4-803A2.2, RPAP3, RPL7P18, RPLP0P6, RPSAP63, SALL4, SATB2,
SCB-64M4.1, SERBP1P6, SERPINA5, SERPINA9, SERPINB3, SETD2, SETP20, SGTB, SLC17A2, SLC22A16, SLC25A29, SLC25A38P1, SLC34A3, SLC5A5, SLC7A5P1, SMARCE1, SMLR1, SNRPCP6, SNRPN, SOCS4, SOWAHD, SPDYE17, SPDYE4, SPIN4, SRP72P1,
SRSF6, SRSF8, STEAP1B, STK26, SUMO2P1, SYCE2, SYNDIG1L, TAS2R64P, TBCK, TBKBP1, TENT5B, TERF1, TEX22, THNSL1, TJP2, TMEM26, TMEM260, TOGARAM1, TRAV19, TRIM24, TRIM46, TRIQK, TRMT9B, TSLIG2, TSNARE1,
TTC14, TUBB4BP2, TVP23BP1, TXNP6, VCF1, VPS13A, VRTN, WDR25, ZBTB49, ZDHHC21, ZIC5, ZNF100, ZNF189, ZNF20, ZNF271P, ZNF300, ZNF33A, ZNF596, ZNF667, ZNF699, ZNF700, ZNF823, ZNF91, ZSWIM2

Gene set: ZNF648 human tf ARCHS4 coexpression
